Organism: Homo sapiens
Source: Human Phenotype Ontology gene annotations

Genes with this phenotype in their diseases (15):
- SCO2 (synthesis of cytochrome C oxidase 2): cardioencephalomyopathy, fatal infantile, due to cytochrome c oxidase deficiency 1 (OMIM:604377, 1/3)
- COL4A1 (collagen type IV alpha 1 chain): brain small vessel disease 1 with or without ocular anomalies (OMIM:175780)
- PIK3CA (phosphatidylinositol-4,5-bisphosphate 3-kinase catalytic subunit alpha): Hemimegalencephaly (ORPHA:99802, frequent)
- DEPDC5 (DEP domain containing 5, GATOR1 subcomplex subunit): epilepsy, familial focal, with variable foci 1 (OMIM:604364); Familial focal epilepsy with variable foci (ORPHA:98820, occasional)
- NPRL3 (NPR3 like, GATOR1 complex subunit): epilepsy, familial focal, with variable foci 3 (OMIM:617118, 2/15); Familial focal epilepsy with variable foci (ORPHA:98820, occasional)
- NUP133 (nucleoporin 133): Galloway-Mowat syndrome 8 (OMIM:618349, 1/3)
- AKT3 (AKT serine/threonine kinase 3): Hemimegalencephaly (ORPHA:99802, frequent)
- MTOR (mechanistic target of rapamycin kinase): Hemimegalencephaly (ORPHA:99802, frequent)
- SCN3A (sodium voltage-gated channel alpha subunit 3): Familial focal epilepsy with variable foci (ORPHA:98820, occasional)
- DYNC1H1 (dynein cytoplasmic 1 heavy chain 1): cortical dysplasia, complex, with other brain malformations 13 (OMIM:614563, 1/1)
- COPB2 (coat protein complex I subunit beta 2): osteoporosis, childhood- or juvenile-onset, with developmental delay (OMIM:619884, 1/6)
- NPRL2 (NPR2 like, GATOR1 complex subunit): epilepsy, familial focal, with variable foci 2 (OMIM:617116, 1/2); Familial focal epilepsy with variable foci (ORPHA:98820, occasional)
- CNTNAP2 (contactin associated protein 2): cortical dysplasia-focal epilepsy syndrome (OMIM:610042, 2/16)
- DOT1L (DOT1 like histone lysine methyltransferase): Nil-Deshwar neurodevelopmental syndrome (OMIM:621265, 1/2)
- POMT1 (protein O-mannosyltransferase 1): muscular dystrophy-dystroglycanopathy (congenital with impaired intellectual development), type B, 1 (OMIM:613155, 1/2)

Further genes annotated to more specific terms (2):
TSC1, TSC2

Phenotype: Focal cortical dysplasia
A type of malformation of cortical development that primarily affects areas of neocortex. It can be identified on conventional magnetic resonance imaging as focal cortical thickening, abnormal gyration, and blurring between gray and white matter, often associated with clusters of heterotopic neurons.
Identifier: HP:0032046
Parent terms: is a Cortical dysplasia
Child terms with annotated genes: Focal cortical dysplasia type I (1); Focal cortical dysplasia type II (5)
